Organism: Danio rerio
Source: Alliance of Genome Resources disease annotations
Evidence codes: IEA electronic annotation

Associated genes (1):
- rps10 (ribosomal protein S10): implicated via orthology, IEA based on RPS10 (Hsa)

Disease: Diamond-Blackfan anemia 9
A Diamond-Blackfan anemia that has material basis in heterozygous mutation in the RPS10 gene on chromosome 6p21.31.
Identifier: DOID:0111884
Synonyms: DBA9; RPS10-related Diamond-Blackfan anemia
Parent terms: is a autosomal dominant disease; is a Diamond-Blackfan anemia
